# Varicosity

Organism: Homo sapiens
Source: Harmonizome dataset DisGeNET Gene-Disease Associations
Set type: disease
Association: gene-disease associations curated from genetic association studies
Measurement: genetic association by data aggregation from genome-wide association and other genetic association studies

Non-terminal inflated portion of the axon, containing the specialized apparatus necessary to release neurotransmitters. (Gene Ontology, GO_0043196)

Genes (182):
MT-CO2, PPARGC1A, NOTCH3, KDR, RHOA, DBH, PEPD, MTR, VEGFA, MMP9, SEC24C, CALCA, AKR1B10, BACE2, FOXC2, PRLH, DLL4, GJA8, G6PC3, GJA1, TRH, OPRM1, MMP2, ICAM1, TIMP1,
HIF1A, SLC18A3, CCL2, ERC1, ROCK2, PLG, ESR1, PGP, HFE, PACSIN1, CAV2, JMJD1C, EBF1, NGF, JUN, CALB1, GCG, PIEZO1, PTGS2, SLC17A6, F2, FLT4, SLC12A3, BLOC1S2, LIF,
HIRA, HOMER1, HLA-A, MYOCD, SLC17A7, LAD1, SLC32A1, CALR, TRPV2, TAC1, TNC, UFD1, KANK2, EPHB4, ARVCF, MGP, CYP4F2, VEGFC, SLC12A2, TBX1, NPY, FOS, ADI1, CHST3, FLT1,
POU2F1, TNFSF11, ELN, AKT1, COMT, TIMP2, VIM, SPP1, PRKCB, TIMP3, SST, RASA1, PORCN, JAG1, ITGB3, USH2A, DCLK3, TGFB1, HEY2, LBH, MMRN1, TP53INP1, F13B, KCNN3, GNG13,
LGALS3BP, GLP1R, PAPLN, SMAD3, HCCS, CLCNKB, CYP19A1, CALB2, GJC2, PPARG, FOSB, DPT, TH, MTHFR, DLD, JUNB, TRPV4, PYCARD, S100A12, SNCA, S100A10, CYP4A11, KIF5A, ACHE, CNGB3,
PRKAR1B, EXOC7, JUND, SELE, PIK3CA, VHL, SLC17A8, MMP3, STS, HTT, NFATC2, HCRT, DSP, GP1BB, SLC6A3, HDAC7, EXOSC3, EGLN3, ZGLP1, NLRP3, MFAP5, RREB1, TSACC, CLOCK, ADM,
GFAP, CASZ1, AVP, THBD, SLC18A2, CBLN4, MCF2L2, DES, CASP1, PRKCA, RBM14-RBM4, SLC29A3, PRRT2, NOS1, GLG1, MMP1, SMAD2, ACP3, NGFR, GRM1, SYNM, CACYBP, EHMT1, FIBP, ITGB2,
COL3A1, MMP13, EPAS1, FN1, SYP, DOCK3, RBM14

Link: https://www.disgenet.org/browser/0/1/0/C0042345
